Myoglobin
Homo sapiens, Enrichr library PhenGenI Association 2021

Set type: genes mapped to variants associated with a trait
Resource: https://www.ncbi.nlm.nih.gov/gap/phegeni

Genes (56):
- ABTB2 (ankyrin repeat and BTB domain containing 2)
- ACBD3 (acyl-CoA binding domain containing 3)
- AKR1B10P2 (aldo-keto reductase family 1 member B10 pseudogene 2)
- APCDD1L-DT (APCDD1L divergent transcript)
- ARMH4 (armadillo like helical domain containing 4)
- ATL2 (atlastin GTPase 2)
- CACNA2D1 (calcium voltage-gated channel auxiliary subunit alpha2delta 1)
- CAP2 (cyclase associated actin cytoskeleton regulatory protein 2)
- CBX5 (chromobox 5)
- CCDC71L (coiled-coil domain containing 71 like)
- CNMD (chondromodulin)
- COPB1 (coat protein complex I subunit beta 1)
- CUX1 (cut like homeobox 1)
- DEFB112 (defensin beta 112)
- DNASE2B (deoxyribonuclease 2 beta)
- FAM32DP (family with sequence similarity 32 member D, pseudogene)
- FSTL5 (follistatin like 5)
- GRIP1 (glutamate receptor interacting protein 1)
- GSAP (gamma-secretase activating protein)
- H3-3A (H3.3 histone A)
- HISLA (HIF1A stabilizing long noncoding RNA)
- INSC (INSC spindle orientation adaptor protein)
- LINC00595 (long independently transcribed non-coding RNA 595)
- LINC01043 (long independently transcribed non-coding RNA 1043)
- LOC101928964
- MIR2052HG (MIR2052 host gene)
- MTHFD2P5 (methylenetetrahydrofolate dehydrogenase (NADP+ dependent) 2, methenyltetrahydrofolate cyclohydrolase pseudogene 5)
- MTND4P3 (MT-ND4 pseudogene 3)
- NACAP2 (NACA pseudogene 2)
- NAMPT (nicotinamide phosphoribosyltransferase)
- NBAS (NBAS subunit of NRZ tethering complex)
- NFE2 (nuclear factor, erythroid 2)
- PAPOLA (poly(A) polymerase alpha)
- PLEKHG7 (pleckstrin homology and RhoGEF domain containing G7)
- PPIAP22 (peptidylprolyl isomerase A pseudogene 22)
- PRR16 (proline rich 16)
- RBM24 (RNA binding motif protein 24)
- RPF1 (ribosome production factor 1 homolog)
- RPL21P16 (ribosomal protein L21 pseudogene 16)
- RPL23AP44 (ribosomal protein L23a pseudogene 44)
- RPLP0P6 (ribosomal protein lateral stalk subunit P0 pseudogene 6)
- RPS14P7 (ribosomal protein S14 pseudogene 7)
- RRAS2 (RAS related 2)
- SLC35F4 (solute carrier family 35 member F4)
- SLC6A6P1 (solute carrier family 6 member 6 pseudogene 1)
- SLC7A2 (solute carrier family 7 member 2)
- SORBS2 (sorbin and SH3 domain containing 2)
- SOX6 (SRY-box transcription factor 6)
- SPACA7 (sperm acrosome associated 7)
- STAG3L4 (STAG3 cohesin complex component like 4 (pseudogene))
- STK10 (serine/threonine kinase 10)
- TFAP2D (transcription factor AP-2 delta)
- UBR5 (ubiquitin protein ligase E3 component n-recognin 5)
- UOX (urate oxidase (pseudogene))
- VRK1 (VRK serine/threonine kinase 1)
- ZMIZ1-AS1 (ZMIZ1 antisense RNA 1)
